Organism: Rattus norvegicus
Source: Gene Ontology annotations
Aspect: biological process
Evidence codes: IBA biological aspect of ancestor; IEA electronic annotation; ISO sequence orthology; ISS sequence or structural similarity

Genes annotated directly (7):
- Brca1 (BRCA1, DNA repair associated): acts upstream of or within, ISO
- Rlim (ring finger protein, LIM domain interacting): acts upstream of or within, ISO | involved in, IBA; IEA; ISO
- Pcgf5 (polycomb group ring finger 5): involved in, IEA; ISO
- Jarid2 (jumonji and AT-rich interaction domain containing 2): acts upstream of or within, ISO
- Cdyl (chromodomain Y-like): involved in, ISS; ISO
- Spen (spen family transcriptional repressor): involved in, IEA; ISO
- Suz12 (SUZ12 polycomb repressive complex 2 subunit): acts upstream of or within, ISO

Genes annotated directly: involved in, ISO (6):
- Hdac3 (histone deacetylase 3)
- Hnrnpk (heterogeneous nuclear ribonucleoprotein K)
- Hnrnpu (heterogeneous nuclear ribonucleoprotein U)
- Lbr (lamin B receptor)
- Ncor2 (nuclear receptor co-repressor 2)
- Pcgf3 (polycomb group ring finger 3)

GO term: random inactivation of X chromosome
Compensating for the two-fold variation in X-chromosome:autosome ratios between sexes by a global inactivation of all, or most of, the genes on either the paternal or maternal X-chromosome in the XX sex.
Identifier: GO:0060816
Parent terms: is a dosage compensation by inactivation of X chromosome
